Organism: Homo sapiens
Source: Harmonizome dataset NURSA Protein Complexes
Set type: protein complex
Association: protein-protein complex associations by identification of protein in complex recovered using IP-MS
Measurement: protein complex by immuno-precipitation followed by mass spectrometry

Genes (227):
TUBB4B, RFX5, MYH14, ACTN1, EIF3L, RPL10A, UBA52, RPS9, RPL8, MYL12B, SPACA7, GTF2IRD2B, ERH, SNRNP200, PLEKHM1, CCT8, TUBB, RRP12, HSPA1B, MYL1, SPTBN2, TPM4, RAD50, MYL12A, YWHAG,
EIF3B, MYH11, CTTN, ALYREF, SMC1A, SMC3, PRMT5, HSPA6, NDRG1, DSP, HSP90B1, RPS3A, CES1, USP38, XRCC5, PRRC2C, TRIM25, RPS8, ACTC1, ACTR3, SCYL2, LETM1, ABLIM1, MYH9, CBR1,
RUVBL1, NUMA1, PDCD10, IMPDH2, RPL27A, RPL11, RPS15A, TDRD7, DDX17, AGFG1, RPLP0, B3GLCT, HNRNPK, EFTUD2, OPN1LW, EWSR1, CAPZB, MYL6B, DYNC1H1, NOP2, RANGAP1, CDH4, EIF4A3, VIM, NHP2,
H4C1, EIF3A, LRRFIP2, HNRNPM, GTF2I, ACTG1, HNRNPU, HNRNPR, LUZP1, SND1, SFPQ, NPPB, TRIM28, FLNA, EIF2S3, RPL21, COPZ1, GCN1, PFKP, API5, EEF1A2, PARP1, MYL6, RRN3, HSPB1,
PDIA3, CENPM, MUSK, CCT7, SNU13, MYH4, TARDBP, NOLC1, EIF3F, ACTBL2, H1-6, MYH10, TUBB2A, EEF1A1, TUBA1C, DDX3Y, SPTBN1, HSPA8, DLAT, SSB, SF3B4, LIMCH1, DDX5, HSPA1L, COPG1,
RBM17, SMARCE1, RACGAP1, LASP1, KHDRBS1, KPNB1, NOP10, RPS18, MARS1, TUBA3E, LOC391722, LARS1, RPLP2, PTBP1, EIF4A2, WRAP53, MTHFD1, DDX39A, PCBP3, LRP1B, CHTOP, DCD, PRKDC, TPM1, ACLY,
ACTN4, MYO18A, EEF1B2, MTA2, TCOF1, SVIL, RPL12, RBM10, XPO1, DHX9, PPP1R12A, GSTM5, HSPA2, MSH2, ILF3, SMC2, TMOD3, RFC2, POLK, HSPA4L, CAPZA1, RCN1, TMPO, NONO, SF3A1,
RPS3, POLDIP3, TUBB6, GEMIN4, GATAD2B, HNRNPH1, RPS16, XRCC6, ACTG2, NUCLEOLIN, PUF60, RPS14, TOP2A, FUS, LIMA1, RPS25, FLNB, UBA1, DNM3, EEF1G, RPL14, GAR1, LMNA, EIF3H, LMO7,
SPTAN1, ARPC2, IQGAP1, TUBAL3, PRMT1, RPL31, NPM1, PRDX1, SPTBN4, DBN1, PHGDH, RBBP7, FASN, THEMIS, HSP90AA1, TRAP1, HSP90AB1, RPL9, DKC1, TPM3, RAI14, EIF3C, MYO1A, HSPA5, YBX1,
RPS4Y2, RPL7

Set: BL6699 (EIF3H)
